Organism: Drosophila melanogaster
Source: Alliance of Genome Resources disease annotations
Evidence codes: IEA electronic annotation

Associated genes (34):
- Spn28B (Serpin 28B): implicated via orthology, IEA based on Agt (Rno)
- tsr (twinstar): marker via orthology, IEA based on Cfl1 (Rno)
- Spn43Aa (Serpin 43Aa): implicated via orthology, IEA based on Agt (Rno)
- fabp (fatty acid binding protein): marker via orthology, IEA based on Fabp4 (Rno)
- Gprk1 (G protein-coupled receptor kinase 1): implicated via orthology, IEA based on Grk2 (Rno)
- Spn31A (Serpin 31A): implicated via orthology, IEA based on Agt (Rno)
- Spn42Dc (Serpin 42Dc): implicated via orthology, IEA based on Agt (Rno)
- Spn88Ea (Serpin 88Ea): implicated via orthology, IEA based on Agt (Rno)
- Spn42Dd (Serpin 42Dd): implicated via orthology, IEA based on Agt (Rno)
- Spn28F (Serpin 28F): implicated via orthology, IEA based on Agt (Rno)
- CycD (Cyclin D): marker via orthology, IEA based on Ccnd1 (Rno), Ccnd2 (Rno)
- HDAC4 (Histone deacetylase 4): marker via orthology, IEA based on HDAC4 (Hsa)
- Spn38F (Serpin 38F): implicated via orthology, IEA based on Agt (Rno)
- Decay (Death executioner caspase related to Apopain/Yama): marker via orthology, IEA based on Casp3 (Rno)
- Cdlc2 (Cytoplasmic dynein light chain 2): implicated via orthology, IEA based on Dynll1 (Rno)
- for (foraging): marker via orthology, IEA based on Prkg1 (Rno)
- CG34355 (uncharacterized protein): marker via orthology, IEA based on THBD (Hsa)
- Pde11 (Phosphodiesterase 11): implicated via orthology, IEA based on Pde5a (Rno)
- Drice (Death related ICE-like caspase): marker via orthology, IEA based on Casp3 (Rno)
- Dcp-1 (Death caspase-1): marker via orthology, IEA based on Casp3 (Rno)
- knk (knickkopf): marker via orthology, IEA based on THBD (Hsa)
- Spn88Eb (Serpin 88Eb): implicated via orthology, IEA based on Agt (Rno)
- Akt (Akt kinase): implicated via orthology, IEA based on Akt1 (Rno)
- nec (necrotic): implicated via orthology, IEA based on Agt (Rno)
- XRCC1 (XRCC1): implicated via orthology, IEA based on XRCC1 (Hsa)
- HDAC3 (Histone deacetylase 3): marker via orthology, IEA based on Hdac3 (Rno)
- Nos (Nitric oxide synthase): implicated via orthology, IEA based on Nos1 (Rno) | marker via orthology, IEA based on Nos1 (Rno), Nos2 (Rno), Nos3 (Rno)
- Spn53F (Serpin 53F): implicated via orthology, IEA based on Agt (Rno)
- Spn27A (Serpin 27A): implicated via orthology, IEA based on Agt (Rno)
- Spn55B (Serpin 55B): implicated via orthology, IEA based on Agt (Rno)
- Spn28Da (Serpin 28Da): implicated via orthology, IEA based on Agt (Rno)
- Spn47C (Serpin 47C): implicated via orthology, IEA based on Agt (Rno)
- Pvr (PDGF- and VEGF-receptor related): marker via orthology, IEA based on Kdr (Rno)
- Sirt1 (Sirtuin 1): marker via orthology, IEA based on Sirt1 (Rno)

Further genes annotated to more specific terms (1):
- NLaz (Neural Lazarillo)

Disease: impotence
A sexual dysfunction that is characterized by persistent or recurrent inability to achieve or to maintain an erection during sexual activity.
Identifier: DOID:1875
Synonyms: erectile dysfunction; male impotence; male sexual impotence; sexual impotence
Parent terms: is a sexual dysfunction
Child terms with annotated genes: vasculogenic impotence (2)
